alpha-amylase activity
Canis lupus familiaris, Gene Ontology annotations

Catalysis of the endohydrolysis of (1->4)-alpha-D-glucosidic linkages in polysaccharides containing three or more alpha-(1->4)-linked D-glucose units.

Identifier: GO:0004556
Parent terms: is a amylase activity
Aspect: molecular function
Evidence codes: IBA biological aspect of ancestor; IEA electronic annotation

Genes annotated directly (2):
- LOC119879923 (pancreatic alpha-amylase): enables, IEA; IBA
- LOC119881527 (pancreatic alpha-amylase-like): enables, IEA; IBA
